CDK4-IN-1
Homo sapiens, Probes & Drugs

Targets (6):
- CCNA1 (cyclin A1): biochemical pActivity 5.28
- CCNA2 (cyclin A2): biochemical pActivity 5.28
- CCND1 (cyclin D1): cellular pActivity 8.0
- CDK2 (cyclin dependent kinase 2): biochemical pActivity 5.28
- CDK4 (cyclin dependent kinase 4): cellular pActivity 6.46
- GSK3B (glycogen synthase kinase 3 beta): biochemical pActivity 5.02
